fructose-6-phosphate binding
Schizosaccharomyces pombe, Gene Ontology annotations

Binding to fructose 6-phosphate.

Identifier: GO:0070095
Synonyms: fructose 6-phosphate binding
Parent terms: is a anion binding; is a carbohydrate derivative binding
Aspect: molecular function
Evidence codes: IBA biological aspect of ancestor; IDA direct assay

Genes annotated directly (1):
- pfk1 (6-phosphofructokinase): enables, IDA PMID:17643314; IBA
